Organism: Mus musculus
Source: miEAA, miRTarBase mature

microRNAs (7):
mmu-miR-466d-5p mmu-miR-466i-5p mmu-miR-466k mmu-miR-466l-5p mmu-miR-574-5p mmu-miR-669h-3p mmu-miR-669k-3p

microRNA set: Zfp74
